Escitalopram Action Pathway
Rattus norvegicus, PathWhiz, Enrichment Map gene sets

Identifier: PW000427
Note: members projected from human orthologs

Genes (27):
Scn1b, Cacna2d2, Chrnb2, Adra1a, Kcnd2, Oprm1, Atp1a3, Atp1b2, Atp1b1, Atp1a4, Grin1, Slc6a3, Atp1a1, Grin2a, Slc6a4, Drd1, Scn10a, Pcsk2, Slc6a2, Atp1b3, Cacna1a, Pomc, Htr1a, Chrna4, Fxyd2,
Cacnb1, Atp1a2
